# enhanced S-cone syndrome

Organism: Homo sapiens
Source: Alliance of Genome Resources disease annotations
Evidence codes: IEA electronic annotation

A retinal disease that is characterized by early onset night blindness, hypersensitivity to blue light, and in some cases a more general retinal degeneration.

Associated genes (2):
- NR2E3 (nuclear receptor subfamily 2 group E member 3): implicated via orthology, IEA based on Nr2e3 (Mmu)
- NRL (neural retina leucine zipper): implicated via orthology, IEA based on Nrl (Mmu)

Identifier: DOID:0090059
Synonyms: clumped pigmentary retinal degeneration; ESCS; Favre hyaloideoretinal degeneration; Goldmann-Favre syndrome; retinoschisis with early hemeralopia
Parent terms: is a autosomal recessive disease; is a syndrome; is a retinal degeneration; is a Vision Disorders; is a Hereditary Eye Diseases
Child terms with annotated genes: enhanced S-cone syndrome 1 (1); enhanced S-cone syndrome 2 (1)
